mmu-miR-329-3p
Mus musculus, RegNetwork

Targets (405):
Krit1, Spata2, Zmat3, Eif4g1, Has3, Bhmt, Ss18, Zmynd8, Eri3, Ino80d, Stk4, Brd2, Abtb1, Gpc5, Fbf1, Vcp, Prr12, Usp47, Pcdha1, Fbxl5, Cbx1, Aup1, Metap1, Chmp3, Chd5,
Aftph, Pgm3, Atxn1, Bcl7a, Rora, Cldn19, Mtus1, Fez2, Mef2c, Tpbg, Gdpd2, Wipf2, Met, Ube2m, Camta1, Rnf214, Ccdc28a, Dcun1d3, Asxl3, Kdm5c, Oas1h, Plpp2, Gpd2, Pcdha5, Cdh10,
Tnrc6b, Egln2, Flt1, Cntn3, Negr1, Shisa5, Dnm3, Slain1, Zfp622, Rab1, Bag4, Hoxa11, Acot11, Sh2b1, Pcdha2, Tceal8, Traf3, H3f3b, Tvp23b, Dcx, Bmpr1b, Lbh, Elavl4, Lhx9, Adra1b,
Fbxw16, Sfn, Egflam, Dmbx1, Dnmt3a, Nfatc1, Zbtb18, Akt3, Dapk1, Matr3, Trabd2b, Ccer1, Alkbh5, Rgs2, Edc4, Pcdhac1, Srsf9, Hectd2, Usp19, Slc4a8, Agap3, Pomgnt2, Zdhhc5, Zc3h10, Rbm33,
Zfp367, Prr14l, Akap8, Pdpk1, Nrbf2, Slf2, Pcdha6, Bahcc1, Nppa, Pam, Thrb, Pten, Znrf3, Cd40lg, Gm9925, Cxcl5, Fam120a, Phb1, Fezf1, Cbl, Grik2, Xpot, Irf2bpl, Nol4, Ppfia4,
Pappa, Gga1, Aff1, Zfp592, Pea15a, Matn1, Csnk2a1, Pcdha12, Esrrg, Nrp2, Arhgap12, Ncan, Tmc7, Grb2, Larp1b, Ankrd17, Npl, Ptgfrn, Clstn1, Mapre1, Cadm1, Cnot6, Dusp10, Taf9b, Kcns2,
Snrk, Nog, BC067074, 4930523C07Rik, Glra2, Ola1, Ube2d1, Atxn1l, Slc6a6, Rala, Cbx4, Ptprj, Pkp2, Dtna, Serpinh1, Zfx, Epha4, Hnrnpa2b1, Pcmt1, Pias1, Ikzf2, Qrfp, Sugp2, Serbp1, Blcap,
Cdyl2, Ahnak, Smarcad1, Gtf2i, Hecw2, Trp53tg5, Fam53c, Asxl1, Pcdha10, Btbd3, Cdc6, Auts2, Slfn5, Bcl11b, Eya1, Phf6, Srgap3, Zfp322a, Gpbp1, Socs7, Ell2, Prkab2, Mpdu1, Nr4a1, Usf3,
L3mbtl4, Qser1, Vsx2, Fbn1, Pcgf5, Cadps, Amotl1, BC018507, Yipf6, Wtap, Ncbp1, Hpcal4, Rgs3, Hnf1b, Cask, Colgalt2, Zfhx4, Il17rd, Slc39a10, Nipal4, Ptprc, Dennd5b, Rbpms, Klhl2, Magee1,
Shb, Dlgap1, Tnfaip8l3, Senp7, Tob2, Cbln3, Rnf38, 5730409E04Rik, Erc2, Prrg3, Rnf170, Pcdha8, Lsm2, Pcdha4, Gm7008, Capzb, Map3k12, Cltb, Cep57, Nufip2, Slc8a1, Mta2, Trp53inp1, Ppp1r14c, Gda,
St8sia1, Hspa5, Ptpn1, Lsm11, Aptx, Fam20b, Ptbp2, Mef2a, Mllt3, Rab6b, Arid1b, Tent4b, Pcdha7, Gnl1, Nfasc, Zfp462, Naa15, Fosb, Myt1, Fbxw22, Rnf152, Zfp952, Kcna5, Mtpn, Mxd1,
Map1a, Pptc7, Pde3a, Impa2, Pcm1, Slc23a2, Hoxa5, Wwp2, Trp53bp1, Pde4dip, Aff3, Tmem132e, Frs2, Cmas, Peg12, Ebf2, Eif4e2, Tasp1, Arhgef37, Pcdha9, Slc38a9, Larp4b, Prr7, Aldh18a1, Tmem87b,
Dpysl2, Sgpl1, Csnk1g3, Pcdha11, Cd55b, Rprd1b, Tlcd4, Ptpn9, Pcdhac2, Unc45b, Pakap, Brd8, Rnf19b, Lrch3, Sox6, B3galt6, Tmprss13, Elovl3, Lhx2, Rad54l2, Crmp1, Zfp655, Usp24, Srsf4, Nova2,
Ankzf1, Cldn25, Adam17, Vamp2, Arhgap11a, Nr1d2, Lingo1, Emc3, Slc17a6, Abhd13, Ppp4r2, Krt28, Lhfpl4, Ece2, Sspn, Terf2, Memo1, Aspa, Hspa13, Osm, Zcchc24, Stil, Parp16, Sesn3, Cd209e,
Gabrb2, Zc3h7b, Zfp689, Phox2b, Fut9, Rapgef2, Cdkn2d, Smarcd2, Fhod1, Ralgapa1, Tcf7l1, Reep1, Phaf1, Fbxw14, Prpf4b, Pcsk2, E2f7, Bcl9, Rnf114, Nhsl1, Gabpb1, Plekhh3, Trip12, Zfp180, Dlgap4,
Phf21a, Kcmf1, Slc39a11, Thsd7b, Zfp286, Zswim5, Ppp1r18, Lcp2, Nlk, Siah1a, Tardbp, Phip, Pcdha3, Rtl5, Ppm1k, Pdrg1, Pde10a, Rbfox3, Rai1, Rbmx, B3gat3, Unk, Bambi, Rxrg, Fxr2,
Aqp5, Fam98a, Riok1, Gigyf1, Phf2
